Organism: Danio rerio
Source: Alliance of Genome Resources curated wild-type expression
Aspect: zebrafish anatomy

Genes expressed here (91):
- acvr2ba (activin A receptor type 2Ba): (Adult, RNA in situ) PMID:10459865
- adad1 (adenosine deaminase domain containing 1 (testis-specific)): (Adult, immunohistochemistry) PMID:37552671; (Adult, RNA in situ) PMID:37552671
- alg13 (ALG13 UDP-N-acetylglucosaminyltransferase subunit): (Adult, RNA in situ) PMID:16469398; (Adult, immunohistochemistry) PMID:21842534
- ambra1a (autophagy and beclin 1 regulator 1a): (Adult, RNA in situ) PMID:37106439
- ambra1b (autophagy and beclin 1 regulator 1b): (Adult, RNA in situ) PMID:37106439
- amh (anti-Mullerian hormone): (Adult, RNA in situ) PMID:33724412
- bdnf (brain derived neurotrophic factor): (Adult, immunohistochemistry) PMID:39475794
- bmi1a (BMI1 proto-oncogene, polycomb ring finger a): (Adult, RNA in situ) PMID:29985950
- bmpr1bb (bone morphogenetic protein receptor type 1Bb): (Adult, RNA in situ) PMID:21775673
- bmpr2a (bone morphogenetic protein receptor type 2a): (Adult, RNA in situ) PMID:27642754
- brca2 (BRCA2 DNA repair associated): (Adult, RNA in situ) PMID:21483806
- buc (bucky ball): (Adult, immunohistochemistry) PMID:26143227; (Adult, RT-PCR) PMID:19249209
- ca15b (carbonic anhydrase 15b): (Adult, RNA in situ) PMID:23174774
- calub (calumenin b): (Adult, RT-PCR) PMID:28634081
- ccnb1 (cyclin B1): (Adult, RNA in situ) PMID:30327325; (Adult, RNA in situ) PMID:30103945; 3 more
- cdk21 (cyclin-dependent kinase 21): (Adult, RNA in situ) PMID:30763280
- cdk6 (cyclin dependent kinase 6): (Adult, RNA in situ) PMID:30763280
- celf1 (cugbp, Elav-like family member 1): (Adult, RNA in situ) PMID:18582455; (Adult, RNA in situ) PMID:19666827; 1 more
- cth1 (cysteine three histidine 1): (Adult, RNA in situ) PMID:10370129
- ctnnb1 (catenin beta 1): (Adult, RNA in situ) PMID:10727871
- dazl (deleted in azoospermia like): (Adult, RNA in situ) PMID:20808893; (Adult, RNA in situ) PMID:10727871; 4 more
- ddx4 (DEAD-box helicase 4): (Adult, RNA in situ) PMID:10727871; (Adult, RNA in situ) PMID:20808893; 5 more
- ddx5 (DEAD-box helicase 5): (Adult, RNA in situ) PMID:32873816
- e2f5 (E2F transcription factor 5): (Adult, RNA in situ) PMID:19578977
- eed (embryonic ectoderm development): (Adult, RNA in situ) PMID:29985950
- eef1a1a (eukaryotic translation elongation factor 1 alpha 1a): (Adult, RT-PCR) PMID:28634081
- eif4e1b (eukaryotic translation initiation factor 4E family member 1B): (Adult, RNA in situ) PMID:10653355
- ezh1 (enhancer of zeste 1 polycomb repressive complex 2 subunit): (Adult, RNA in situ) PMID:29985950
- ezh2 (enhancer of zeste 2 polycomb repressive complex 2 subunit): (Adult, RNA in situ) PMID:29985950
- fanca (FA complementation group A): (Adult, RNA in situ) PMID:19101574
- fancg (FA complementation group G): (Adult, RNA in situ) PMID:19101574
- fancl (FA complementation group L): (Adult, RNA in situ) PMID:20661450
- gdf9 (growth differentiation factor 9): (Adult, RT-PCR) PMID:24967841
- gnaq (G protein subunit alpha q): (Adult, immunohistochemistry) PMID:36437928
- gnrhr2 (gonadotropin releasing hormone receptor 2): (Adult, RNA in situ) PMID:28400274
- grip2a (glutamate receptor interacting protein 2a): (Adult, RNA in situ) PMID:24967891
- h2af1al (H2A histone family member 1a like): (Adult, RT-PCR) PMID:23946537; (Adult, western) PMID:23946537
- h2ax (H2A.X variant histone): (Adult, RT-PCR) PMID:23946537
- hemgn (hemogen): (Adult, RNA in situ) PMID:30097520
- hsd17b1 (hydroxysteroid 17-beta dehydrogenase 1): (Adult, RT-PCR) PMID:28634081
- ifitm1 (interferon induced transmembrane protein 1): (Adult, RNA in situ) PMID:25613417
- ifitm5 (interferon induced transmembrane protein 5): (Adult, RNA in situ) PMID:25613417
- insra (insulin receptor a): (Adult, RT-PCR) PMID:26853486
- insrb (insulin receptor b): (Adult, RT-PCR) PMID:26853486
- lsm14b (LSM family member 14B): (Adult, RNA in situ) PMID:20979248; (Adult, immunohistochemistry) PMID:20979248
- magoh (mago homolog, exon junction complex subunit): (Adult, RT-PCR) PMID:18582455
- mir202 (microRNA 202): (Adult, RT-PCR) PMID:28765643
- mos (MOS proto-oncogene, serine/threonine kinase): (Adult, RNA in situ) PMID:20103830
- nanog (nanog homeobox): (Adult, RNA in situ) PMID:27125179; (Adult, immunohistochemistry) PMID:27125179
- nanos3 (nanos homolog 3): (Adult, RNA in situ) PMID:17293094; (Adult, RNA in situ) PMID:20979248
- ngfb (nerve growth factor b (beta polypeptide)): (Adult, RNA in situ) PMID:35622754
- npm2a (nucleophosmin/nucleoplasmin, 2a): (Adult, RT-PCR) PMID:30419815
- npm2b (nucleophosmin/nucleoplasmin, 2b): (Juvenile:Days 45-89, immunohistochemistry) PMID:25009208; (Adult, RT-PCR) PMID:30419815; 1 more
- npvf (neuropeptide VF precursor): (Adult, RNA in situ) PMID:28400274
- ntrk1 (neurotrophic tyrosine kinase, receptor, type 1): (Adult, RNA in situ) PMID:35622754
- nup214 (nucleoporin 214): (Adult, RNA in situ) PMID:31186352
- org (oogenesis-related gene): (Adult, RNA in situ) PMID:18817964; (Adult, RT-PCR) PMID:18817964
- paqr7b (progestin and adipoQ receptor family member VII, b): (Juvenile:Days 45-89, RT-PCR) PMID:18957293; (Juvenile:Days 45-89, western) PMID:18957293
- paqr8 (progestin and adipoQ receptor family member VIII): (Juvenile:Days 45-89, RT-PCR) PMID:18957293; (Juvenile:Days 45-89, western) PMID:18957293
- pcgf1 (polycomb group ring finger 1): (Adult, RNA in situ) PMID:29985950
- pcgf5a (polycomb group ring finger 5a): (Adult, RNA in situ) PMID:29985950
- pcgf5b (polycomb group ring finger 5b): (Adult, RNA in situ) PMID:29985950
- pglyrp2 (peptidoglycan recognition protein 2): (Adult, RNA in situ) PMID:17892854
- pgr (progesterone receptor): (Adult, RT-PCR) PMID:19741205; (Adult, immunohistochemistry) PMID:19741205; 1 more
- pgrmc1 (progesterone receptor membrane component 1): (Adult, RT-PCR) PMID:28634081; (Adult, RNA in situ) PMID:25720537; 1 more
- pgrmc2 (progesterone receptor membrane component 2): (Adult, RT-PCR) PMID:31301284
- phc2a (polyhomeotic homolog 2a (Drosophila)): (Adult, RNA in situ) PMID:29985950
- pou5f3 (POU domain, class 5, transcription factor 3): (Adult, RNA in situ) PMID:10727871; (Adult, RNA in situ) PMID:18582455
- pum2 (pumilio RNA-binding family member 2): (Adult, RNA in situ) PMID:21660475
- rbbp4 (retinoblastoma binding protein 4): (Adult, RNA in situ) PMID:29985950
- rbpms2b (RNA binding protein, mRNA processing factor 2b): (Adult, immunohistochemistry) PMID:17293094
- rnf2 (ring finger protein 2): (Adult, RNA in situ) PMID:29985950
- ror1 (receptor tyrosine kinase-like orphan receptor 1): (Adult, RT-PCR) PMID:30242697
- rp2 (RP2 activator of ARL3 GTPase): (Adult, immunohistochemistry) PMID:26134862; (Adult, RNA in situ) PMID:26134862; 2 more
- rspo1 (R-spondin 1): (Adult, RNA in situ) PMID:20349143
- slbp2 (stem-loop binding protein 2): (Adult, immunohistochemistry) PMID:30185624; (Adult, RNA in situ) PMID:30185624; 1 more
- smc1b (structural maintenance of chromosomes 1B): (Adult, RNA in situ) PMID:34434933
- spsb1 (splA/ryanodine receptor domain and SOCS box containing 1): (Adult, RT-PCR) PMID:19184407
- spsb4a (splA/ryanodine receptor domain and SOCS box containing 4a): (Adult, RT-PCR) PMID:19184407
- stau1 (staufen double-stranded RNA binding protein 1): (Adult, immunohistochemistry) PMID:30103945; (Adult, expression assay) PMID:30103945
- suz12a (SUZ12 polycomb repressive complex 2 subunit a): (Adult, RNA in situ) PMID:29985950
- tdrd1 (tudor domain containing 1): (Adult, western) PMID:21743441; (Adult, immunohistochemistry) PMID:21743441
- unga (uracil DNA glycosylase a): (Adult, RNA in situ) PMID:24739389
- vrtn (vertebrae development associated): (Adult, RNA in situ) PMID:28928283
- vtg3 (vitellogenin 3, phosvitinless): (Adult, RT-PCR) PMID:28634081
- wnt5a (wingless-type MMTV integration site family, member 5a): (Adult, RT-PCR) PMID:30242697
- wnt8a (wingless-type MMTV integration site family, member 8a): (Adult, RNA in situ) PMID:21911385
- wwtr1 (WW domain containing transcription regulator 1): (Adult, immunohistochemistry) PMID:30327325
- zar1 (zygote arrest 1): (Larval:Days 21-29, RNA in situ) PMID:27913641; (Adult, western) PMID:27913641; 6 more
- zfyve26 (zinc finger, FYVE domain containing 26): (Adult, RT-PCR) PMID:24967841
- znf711 (ZFX family zinc finger ZNF711): (Adult, RNA in situ) PMID:19117036; (Adult, immunohistochemistry) PMID:19117036

Structure: oocyte stage II
Oocyte part of stage II ovarian follicle.  The stage II oocytes are characterized by the presence of cortical alveoli, a tripartite zona radiata (vitelline envelope), and a central germinal vesicle.
Identifier: ZFA:0001565
Synonyms: cortical-alveolar oocyte; oocytes stage II; Stage 2 oocyte
Parent terms: is a oocyte; part of ovarian follicle stage II
